# positive regulation of fatty acid biosynthetic process (GO:0045723)

Organism: Rattus norvegicus
Source: miEAA, GO Annotations indirect mature

microRNAs (2):
rno-miR-19b-3p, rno-miR-25-3p
